# synaptic membrane adhesion

Organism: Macaca mulatta
Source: Gene Ontology annotations
Aspect: biological process
Evidence codes: IBA biological aspect of ancestor; IEA electronic annotation

The attachment of presynaptic membrane to postsynaptic membrane via adhesion molecules that are at least partially embedded in the plasma membrane.

Genes annotated directly (3):
- PTPRD (protein tyrosine phosphatase receptor type D): involved in, IEA; IBA
- PTPRF (protein tyrosine phosphatase receptor type F): involved in, IEA; IBA
- PTPRS (protein tyrosine phosphatase receptor type S): involved in, IEA; IBA

Genes annotated directly: involved in, IEA (13):
- CADM1 (cell adhesion molecule 1)
- ELFN2 (extracellular leucine rich repeat and fibronectin type III domain containing 2)
- FLRT3 (fibronectin leucine rich transmembrane protein 3)
- IL1RAP (interleukin 1 receptor accessory protein)
- ITGA3 (integrin subunit alpha 3)
- NLGN1 (neuroligin 1)
- NTNG1 (netrin G1)
- NTNG2 (netrin G2)
- PCDH17 (protocadherin 17)
- SLITRK2 (SLIT and NTRK like family member 2)
- SLITRK3 (SLIT and NTRK like family member 3)
- SLITRK5 (SLIT and NTRK like family member 5)
- SPARCL1 (SPARC like 1)

Genes annotated directly: involved in, IBA (10):
CDH9 LINGO3 TENM3 LRRC4B TENM2 LRFN1 LRFN5 CDH10 LRRC4 TENM1

Genes annotated directly: involved in, IBA; IEA (5):
CDH6, GPC4, LRFN4, LRRC4C, TENM4

Identifier: GO:0099560
Synonyms: synapse adhesion between pre- and post-synapse
Parent terms: is a cell-cell adhesion; part of synapse organization
